Organism: Macaca mulatta
Source: Gene Ontology annotations
Aspect: biological process
Evidence codes: IEA electronic annotation

Genes annotated directly (3):
- ATP9A (ATPase phospholipid transporting 9A (putative)): involved in, IEA
- LRRK2 (leucine rich repeat kinase 2): involved in, IEA
- USP7 (ubiquitin specific peptidase 7): involved in, IEA

Further genes annotated to more specific terms (2):
- ARFIP1 (ADP ribosylation factor interacting protein 1)
- EIPR1 (EARP complex and GARP complex interacting protein 1)

GO term: regulation of retrograde transport, endosome to Golgi
Any process that modulates the frequency, rate or extent of retrograde transport, endosome to Golgi.
Identifier: GO:1905279
Synonyms: regulation of retrograde (endosome to Golgi) transport
Parent terms: is a regulation of intracellular transport; is a regulation of vesicle-mediated transport
Regulates: regulates retrograde transport, endosome to Golgi
Child terms with annotated genes: negative regulation of retrograde transport, endosome to Golgi (1); positive regulation of retrograde transport, endosome to Golgi (1)
